Organism: Macaca mulatta
Source: Gene Ontology annotations
Aspect: biological process
Evidence codes: IBA biological aspect of ancestor; IEA electronic annotation

Genes annotated directly (7):
- A0A5F7ZUL7: involved in, IBA
- B3GLCT (beta 3-glucosyltransferase): involved in, IEA
- FUT8 (fucosyltransferase 8): involved in, IEA
- POFUT2 (protein O-fucosyltransferase 2): involved in, IEA
- FUT1 (fucosyltransferase 1): involved in, IBA
- LOC722582: involved in, IBA
- POFUT1 (protein O-fucosyltransferase 1): involved in, IEA; IBA

GO term: protein O-linked glycosylation via fucose
A glycoprotein biosynthetic process starting with the covalent linkage of a fucose via an alpha-glycosidic bond to the oxygen atom of a serine or threonine side chain in a protein, which can be further elongated with the sequential addition of sugar units resulting in the formation of a protein O-linked glycan. This modification typically occurs within specific motifs, such as EGF-like or thrombospondin type-1 repeats.
Identifier: GO:0036066
Parent terms: is a protein O-linked glycosylation
